AT1G74840 binding targets
Arabidopsis thaliana, Plant Cistrome DAP-seq (O'Malley et al. 2016)

Family: MYBrelated
Product: Homeodomain-like superfamily protein
GEO sample: GSM1925507
Assay: DAP-seq on PCR-amplified, unmethylated leaf genomic DNA
Peaks: 938
Target rule: peak summit from 1,000 bp upstream to 200 bp downstream of the gene start

Genes with a peak near their start (332):
AT1G11370, AT1G63210, ATB' ALPHA, HXK1, PnsL1, G6PD1, CID3, PTAC6, AT3G42380, LHCB5, AT5G38940, AT1G50050, GH9B13, AT1G34070, CRLK1, AT5G24890, AT4G14260, AT5G51970, Fes1C, AT4G13575, EMB1030, CYP71B12, AT4G16840, GAT1_2.1, AT5G24210,
LQY1, AT5G39080, AT5G08520, PSRP2, AT1G23390, AT4G05230, AT3G42780, BT5, NF-YC4, AT5G58787, AT2G11778, AT2G28680, AT2G22821, GPX1, ERD14, KT1, AT5G08580, AAP8, SEP2, UVR8, AT4G35750, AT4G28780, UBQ10, MLP31, AT4G31355,
AT5G42490, STS, WRKY75, INT4, AT2G14045, AT2G28220, PSAD-1, AT3G46370, AT2G32415, AT2G01023, AT5G20225, TTN5, AT3G13140, AT5G10350, CLPP3, SNRK2.1, IRT2, AT2G47550, AT1G05770, AT5G02160, AT3G55430, AT5G22990, AT2G05510, AT2G24830, AT1G21610,
AT1G07750, PSAL, ABF2, QSOX1, TBL12, CYP38, FBA5, AT1G32172, AT1G26815, MEE51, AT5G58784, AT5G27440, AT5G24480, AT4G20450, CCL, ckl4, AT5G42470, LFY, KELP, AT1G73750, GATA7, AT1G76600, MRU1, AT5G64395, AT4G35130,
AT5G61590, AT4G36245, AT1G29640, PCME, BGLU36, AT1G60913, TLP1, PTR5, AT5G26130, AT1G10740, AT3G23970, AT4G03038, SCPL13, AT5G05200, AT3G59300, AT1G78880, AT1G26930, PBP1, EMB2654, AT2G09388, HVA22G, AT5G63480, RMA3, AT3G09020, AT3G43750,
AT5G64460, APG10, AT1G13609, BGAL7, BGLU45, AT3G22421, AT5G64400, AT1G09400, GRF2, PFK6, STP2, AT5G50310, AT1G49290, FBA7, AT3G59670, AT1G78882, NAC046, AT2G35680, AT1G74490, ACHT5, PAT2, AT2G09838, AT1G17310, AT1G02380, AT3G52060,
AT1G50040, AT1G68140, RDM4, AT3G23080, PPa4, AT3G01750, RD20, TDT, CSY2, AT5G56100, AT3G25790, AT2G10921, J8, PYL10, PSBTN, AT5G44080, CPK31, MSRA5, BMY3, PORA, AT2G41250, AT4G23590, bHLH38, AT4G28770, AT5G43830,
AT2G35170, AT5G55830, AT3G11870, AT1G11380, AT5G27850, AT1G29730, AT5G42530, ACHT4, AT1G78890, AT4G09560, UMAMIT19, AT5G14110, AT4G10080, GPAT1, MPK20, AT3G59940, AT5G27770, AT4G26540, AT1G05780, ECIP1, TGA9, AT3G59620, TPS8, AT3G05100, BKI1,
AT2G46550, ATG8E, AT3G14910, ABP1, CYP96A8, AT3G50300, AT5G56865, MYB24, AT1G69650, AT1G10000, CLC-E, AT4G00238, AT2G24834, AT3G01313, AT5G16960, AT4G36390, KNU, AT4G27450, AT4G38690, AT4G30400, AT2G35220, AT3G26720, AT4G38040, ELI3-1, RBL,
BRX-LIKE3, AT3G41979, FTRA2, PDF1.4, GLL22, AT5G10340, ABAP1, MPK14, cwINV4, AT2G01010, AT1G51400, HDG3, AT3G60647, AT2G22482, AT4G21920, LRS1, PUP2, AT5G02000, ATM2, AT2G24696, AT5G60680, AT3G23950, AT1G63105, AT1G73480, AT4G04340,
AT4G23610, BCB, AT4G05220, SKIP1, AT2G25780, AT1G75360, AT1G68580, AT4G08530, LINC1, AT5G63520, AT2G33160, AT3G04184, AT3G59660, NAI1, AT3G01316, AT4G14270, AT2G02590, AT1G16450, AT2G08986, AT4G26288, AT2G19340, STI, AT4G17250, AT3G22210, AT3G53550,
AGL85, AT1G29480, AT3G45252, REN1, AT3G17570, TES, ASD1, AT1G73920, AT3G45242, AT3G54210, TOP1ALPHA, AT2G07290, AT1G29965, ACX5, AT1G15045, AT3G02560, AT1G51480, ACS4, AT1G25230, RABG3E, AT5G44830, MAPKKK6, AT1G32630, PFA-DSP3, CLE2,
AT1G68400, AT2G23093, AT1G17330, AT4G38030, AT1G48780, AT5G35480, CAMBP25, SCPL27, PTR6, AT3G59480, PRK, CSLG3, AT5G24490, AT2G29300, AT3G55485, AT2G19350, UNE1, CIPK17, M10, SAMC2, RBOHD, UPB1, AT4G28775, GRIK1, AT1G62210,
AT3G24250, RAB8, ERDL6, AT5G09445, AT3G52070, IGPD, AKR2
